ZMAT4 (zinc finger matrin-type 4)
Homo sapiens, ChEA3 tissue library, brain

Content: genes co-expressed with the factor in samples of this tissue

Co-expressed genes (299):
SCN1A, FRMPD4, KCTD16, RYR2, KCNS2, SLC4A10, KCNMA1, KCNQ5, NEGR1, GRIA2, GRM5, SCN2A, GRIN2A, STXBP5L, REPS2, PLCB1, SCN8A, MYO5A, GABRB2, PRKCB, GABRA4, DMXL2, TMOD2, KCNH1, FBXW7,
AKAP11, ST8SIA3, ARHGAP20, MRTFB, ERICH3, GDA, ATP2B1, ZNF483, CREG2, IPCEF1, DLG2, NALCN, CDKL5, ANK2, PTPRT, HERC1, C11orf87, ADGRB3, MEF2C, LRP1B, PDP1, JAKMIP1, SYNE1, KALRN, ATRNL1,
GUCY1A2, ATXN1, SHC3, FMN1, AK5, SLC8A1, NECAB1, SYT16, NRXN1, KCNA2, HLF, KCNC2, SORL1, UNC80, MAP2, PJA2, HIVEP2, PIK3R1, FRRS1L, CHL1, LONRF2, ARHGEF9, CADM2, SLC24A2, SAMD12,
KCNB1, PEX5L, AJAP1, DGKI, RASGRF2, SV2B, SPTBN1, GRIA3, LRFN5, RGS7BP, MYCBP2, HCN1, ARHGEF12, OTOGL, CALM1, HOMER1, NR3C2, TMEM132B, SPARCL1, GRIN2B, STXBP5, VSTM2A, OXR1, DCLK1, BTBD8,
HTR2A, CACNB4, GXYLT1P3, PNMA2, C4orf50, GABRA1, KRT222, ARHGAP26, GLS, RXFP1, RIMS1, LRRC7, THRB, PCLO, ZNF831, MAPK10, DOCK3, LRRK2, TRHDE, GABRA2, LMBRD2, RORB, SGIP1, PRKACB, PPFIA2,
SMARCA2, GPR179, CNKSR2, GAD2, NAPB, GPRASP1, DLGAP1, ZDHHC23, CHN1, KIF5C, VSNL1, ITPR1, LMO3, ARAP2, CSRNP3, RGS7, ADAM22, PLPPR4, PSD3, UBR3, CBLN2, CACNA1E, ATP8A1, ARHGAP32, EPS15,
NTRK3, SERTM1, MAP3K5, VPS13D, ZNF365, RAPGEF4, PREPL, MAN1A2, UNC13A, KCNH5, RGS4, HS6ST3, KIAA1549L, SGTB, CHRM3, LSAMP, RAB3C, PURA, CDK14, CNTN1, LRRTM2, PCDH9, DST, NLK, ARPP19,
ANKS1B, PAK3, DOK6, RAPGEF5, CHIC1, PCDH20, NAP1L2, GUCY1B1, DLGAP2, AKT3, SERPINI1, ERC2, BLTP1, GABRG2, FAM169A, SLC7A14, KIF3A, SYT1, LNX1, TTLL7, DNAJB14, VPS13C, GPR61, LDB2, SORBS1,
NETO1, RBFOX1, DNM3, EPHA6, ATP6V1C1, SLC1A2, WDR47, PDE4DIP, GABRG1, ERBB4, DGKB, CPEB3, PEG3, CACNA2D3, BRINP2, C1orf115, OPCML, RPL39P29, TACC1, ATP9A, HSPA12A, ARFGEF3, GPR158, CTNNA2, TAFA1,
NBEA, RAPGEF2, HECW2, CYRIA, EPB41L4B, PPP3CA, WDFY3, B3GALT2, KCNA4, DPY19L2P1, CACNA2D1, OPA1, PDE8B, CLIP4, DOCK4, PRKAR1A, CRACDL, MAP1A, ARHGAP21, TAFA2, CTB-127M13.1, MBNL2, PPP4R4, RIMS2, CSMD1,
PDZD2, NRSN1, MYRIP, SPTAN1, TNIK, STEAP2, MYO9A, CLASP2, ACSL6, GABRA5, CSMD3, RABGAP1L, GABRB3, RP11-556G22.1, DOCK9, MDGA2, ZNF25, UNC13C, SLC2A13, HTR1F, TMEM132D, SYN2, EML2, FUT9, PCDH7,
PAK1, BMPR2, SLC8A3, RP11-667F9.1, SERINC1, VXN, CCDC85A, FAM135B, ATP2B2, RTN4, LYST, TTN, RIMBP3, C1QL3, DNAJC6, NSF, FRY, DCAF6, PPARGC1A, TLN2, CSGALNACT1, EPB41L2, SIPA1L1, MAPK1
